Organism: Homo sapiens
Source: miEAA, NPInter mature

microRNAs (3):
hsa-miR-346, hsa-miR-384, hsa-miR-6835-3p

microRNA set: AMN1
